# nervous system process (GO:0050877)

Organism: Homo sapiens
Source: miEAA, GO Annotations indirect mature

microRNAs (378):
hsa-miR-4470, hsa-miR-136-3p, hsa-miR-8068, hsa-miR-4264, hsa-miR-548h-3p, hsa-miR-4311, hsa-miR-6878-5p, hsa-miR-4789-5p, hsa-miR-302f, hsa-let-7b-3p, hsa-miR-4471, hsa-miR-548j-3p, hsa-miR-4452, hsa-miR-4649-3p, hsa-miR-6888-3p, hsa-miR-892a, hsa-miR-4420, hsa-miR-3668, hsa-miR-141-5p, hsa-miR-6131, hsa-miR-4443, hsa-miR-125b-5p, hsa-miR-6889-3p, hsa-miR-660-3p, hsa-miR-3148,
hsa-miR-30d-3p, hsa-miR-6511a-5p, hsa-miR-548ac, hsa-miR-4482-3p, hsa-miR-4269, hsa-miR-7159-3p, hsa-miR-6765-3p, hsa-miR-3672, hsa-miR-548ae-3p, hsa-miR-885-3p, hsa-miR-6779-3p, hsa-miR-3192-5p, hsa-miR-6777-3p, hsa-miR-548am-3p, hsa-miR-574-5p, hsa-miR-1470, hsa-miR-6733-5p, hsa-miR-7-5p, hsa-miR-6790-5p, hsa-miR-3612, hsa-miR-8059, hsa-miR-2115-5p, hsa-miR-9-5p, hsa-miR-4699-3p, hsa-miR-1827,
hsa-miR-4775, hsa-miR-6843-3p, hsa-miR-30a-3p, hsa-miR-5010-3p, hsa-miR-6807-5p, hsa-miR-4768-5p, hsa-miR-30c-1-3p, hsa-let-7g-3p, hsa-miR-199b-5p, hsa-miR-1238-5p, hsa-miR-362-3p, hsa-miR-1251-3p, hsa-miR-6848-3p, hsa-miR-298, hsa-miR-552-3p, hsa-miR-374a-5p, hsa-miR-182-5p, hsa-miR-500a-5p, hsa-miR-148b-3p, hsa-miR-548aa, hsa-miR-5580-3p, hsa-miR-302c-5p, hsa-miR-548bb-3p, hsa-miR-4446-5p, hsa-miR-6894-5p,
hsa-miR-4292, hsa-miR-3679-3p, hsa-miR-548ah-3p, hsa-miR-648, hsa-miR-590-3p, hsa-miR-3622a-5p, hsa-miR-5692a, hsa-miR-4672, hsa-miR-30c-2-3p, hsa-miR-26a-2-3p, hsa-miR-4701-5p, hsa-miR-199a-5p, hsa-miR-548z, hsa-miR-107, hsa-let-7a-3p, hsa-miR-1182, hsa-miR-5588-5p, hsa-miR-4670-3p, hsa-miR-296-3p, hsa-miR-7855-5p, hsa-miR-4794, hsa-miR-744-3p, hsa-miR-4528, hsa-miR-329-3p, hsa-miR-374a-3p,
hsa-miR-2682-5p, hsa-miR-4710, hsa-miR-4720-5p, hsa-miR-4799-3p, hsa-miR-550b-2-5p, hsa-miR-6729-5p, hsa-miR-4469, hsa-miR-6758-3p, hsa-miR-6808-5p, hsa-miR-31-3p, hsa-miR-644a, hsa-miR-6511b-3p, hsa-miR-545-5p, hsa-miR-670-3p, hsa-miR-1247-3p, hsa-miR-5683, hsa-miR-1291, hsa-miR-4673, hsa-miR-1228-3p, hsa-miR-3651, hsa-miR-1233-3p, hsa-miR-4692, hsa-miR-219b-3p, hsa-miR-627-3p, hsa-miR-548t-3p,
hsa-miR-4284, hsa-miR-3164, hsa-miR-3156-3p, hsa-miR-766-3p, hsa-miR-6809-3p, hsa-miR-3065-5p, hsa-miR-4423-3p, hsa-miR-6501-5p, hsa-miR-3134, hsa-miR-514b-5p, hsa-miR-7515, hsa-miR-511-3p, hsa-miR-335-3p, hsa-miR-4524b-3p, hsa-miR-4698, hsa-miR-4423-5p, hsa-miR-3678-3p, hsa-miR-548s, hsa-miR-6875-5p, hsa-miR-216b-3p, hsa-miR-4503, hsa-miR-650, hsa-miR-132-3p, hsa-miR-4778-3p, hsa-miR-1185-2-3p,
hsa-miR-1271-5p, hsa-miR-6754-5p, hsa-miR-432-3p, hsa-miR-4743-3p, hsa-miR-122b-5p, hsa-miR-5197-5p, hsa-miR-1266-5p, hsa-miR-6791-5p, hsa-miR-3118, hsa-miR-940, hsa-miR-4474-3p, hsa-miR-4795-3p, hsa-miR-4667-3p, hsa-miR-188-3p, hsa-miR-1825, hsa-miR-153-5p, hsa-miR-6833-3p, hsa-miR-4270, hsa-miR-508-5p, hsa-miR-377-5p, hsa-miR-6873-3p, hsa-miR-34c-5p, hsa-miR-7151-3p, hsa-miR-4658, hsa-miR-548d-3p,
hsa-miR-6867-5p, hsa-miR-664a-5p, hsa-miR-4524a-3p, hsa-miR-4438, hsa-miR-6792-3p, hsa-miR-765, hsa-miR-10a-5p, hsa-miR-2467-3p, hsa-miR-3120-5p, hsa-miR-4329, hsa-miR-615-3p, hsa-miR-3202, hsa-miR-4691-5p, hsa-miR-1236-3p, hsa-miR-7845-5p, hsa-miR-203a-3p, hsa-miR-1260b, hsa-miR-6862-3p, hsa-miR-297, hsa-miR-335-5p, hsa-miR-190a-3p, hsa-miR-4768-3p, hsa-miR-3941, hsa-miR-221-5p, hsa-miR-6750-5p,
hsa-miR-573, hsa-miR-3153, hsa-miR-4758-5p, hsa-miR-181b-2-3p, hsa-miR-1303, hsa-miR-548x-3p, hsa-miR-5011-5p, hsa-miR-548aq-3p, hsa-miR-1271-3p, hsa-miR-3126-5p, hsa-miR-6739-5p, hsa-miR-6731-5p, hsa-miR-6775-3p, hsa-miR-4659b-3p, hsa-miR-8081, hsa-miR-4257, hsa-miR-181b-3p, hsa-miR-205-3p, hsa-miR-552-5p, hsa-miR-873-3p, hsa-miR-3616-5p, hsa-miR-4645-5p, hsa-miR-6875-3p, hsa-miR-211-3p, hsa-miR-3646,
hsa-miR-6794-3p, hsa-miR-466, hsa-miR-5003-3p, hsa-miR-4781-3p, hsa-miR-766-5p, hsa-miR-548ap-3p, hsa-miR-222-5p, hsa-miR-1910-3p, hsa-miR-7150, hsa-miR-1185-1-3p, hsa-miR-6797-5p, hsa-miR-510-5p, hsa-miR-9500, hsa-miR-223-5p, hsa-miR-550a-5p, hsa-miR-1208, hsa-miR-4642, hsa-miR-3177-5p, hsa-miR-34b-5p, hsa-miR-148a-3p, hsa-miR-6512-3p, hsa-miR-4735-5p, hsa-miR-8063, hsa-miR-134-5p, hsa-miR-6731-3p,
hsa-miR-548au-3p, hsa-miR-759, hsa-miR-4662a-5p, hsa-miR-5681a, hsa-miR-181a-5p, hsa-miR-497-3p, hsa-miR-550a-3-5p, hsa-miR-7154-3p, hsa-miR-4770, hsa-miR-3926, hsa-miR-4659a-3p, hsa-miR-6864-3p, hsa-miR-152-3p, hsa-miR-8085, hsa-miR-142-3p, hsa-miR-6515-3p, hsa-miR-30e-3p, hsa-miR-4279, hsa-miR-6817-3p, hsa-miR-4703-3p, hsa-miR-3140-5p, hsa-miR-7703, hsa-miR-4521, hsa-miR-548aj-3p, hsa-miR-661,
hsa-miR-330-3p, hsa-miR-1260a, hsa-miR-100-3p, hsa-miR-98-5p, hsa-miR-3529-3p, hsa-miR-6873-5p, hsa-miR-6749-3p, hsa-miR-183-3p, hsa-miR-4307, hsa-miR-4722-5p, hsa-miR-21-5p, hsa-miR-6077, hsa-miR-6720-5p, hsa-miR-6818-5p, hsa-miR-6788-5p, hsa-miR-654-3p, hsa-miR-449c-5p, hsa-miR-4486, hsa-miR-653-3p, hsa-miR-6088, hsa-miR-4518, hsa-miR-3924, hsa-miR-3659, hsa-miR-6845-3p, hsa-miR-4441,
hsa-miR-3190-3p, hsa-miR-424-3p, hsa-miR-4533, hsa-miR-6511a-3p, hsa-miR-3171, hsa-miR-6758-5p, hsa-miR-4732-5p, hsa-miR-1224-3p, hsa-miR-939-3p, hsa-miR-943, hsa-miR-6715b-5p, hsa-miR-5582-3p, hsa-miR-4790-3p, hsa-miR-603, hsa-miR-6124, hsa-miR-7110-3p, hsa-let-7f-2-3p, hsa-miR-4778-5p, hsa-miR-5193, hsa-miR-6792-5p, hsa-miR-6802-3p, hsa-miR-4797-3p, hsa-miR-1250-3p, hsa-miR-5004-5p, hsa-miR-4687-5p,
hsa-let-7f-1-3p, hsa-miR-1914-5p, hsa-miR-339-5p, hsa-miR-4649-5p, hsa-miR-3925-3p, hsa-miR-6760-3p, hsa-miR-6767-3p, hsa-miR-147a, hsa-miR-7113-3p, hsa-miR-129-5p, hsa-miR-8485, hsa-miR-567, hsa-miR-96-5p, hsa-miR-3163, hsa-miR-2355-3p, hsa-miR-26a-1-3p, hsa-miR-411-5p, hsa-miR-98-3p, hsa-let-7a-2-3p, hsa-miR-5584-5p, hsa-miR-6086, hsa-miR-6849-3p, hsa-miR-6822-5p, hsa-miR-3663-5p, hsa-miR-1273h-3p,
hsa-miR-126-5p, hsa-miR-8073, hsa-miR-382-3p, hsa-miR-3121-3p, hsa-miR-676-3p, hsa-miR-24-3p, hsa-miR-520d-5p, hsa-miR-1249-5p, hsa-miR-1238-3p, hsa-miR-6856-5p, hsa-miR-6515-5p, hsa-miR-4514, hsa-miR-6784-3p, hsa-miR-3149, hsa-miR-6820-3p, hsa-miR-5586-3p, hsa-miR-7705, hsa-miR-103a-3p, hsa-miR-136-5p, hsa-miR-4639-3p, hsa-miR-524-5p, hsa-miR-4691-3p, hsa-miR-374b-5p, hsa-miR-143-3p, hsa-miR-26b-5p,
hsa-miR-6893-5p, hsa-miR-6827-5p, hsa-miR-1304-3p
